# npBAF complex

Organism: Mus musculus
Source: Gene Ontology annotations
Aspect: cellular component
Evidence codes: IBA biological aspect of ancestor; IDA direct assay; IEA electronic annotation; ISO sequence orthology; NAS non-traceable author statement

A SWI/SNF-type complex that is found in neural stem or progenitor cells, and in human contains actin and proteins encoded by the ARID1A/BAF250A or ARID1B/BAF250B, SMARCD1/BAF60A, SMARCD3/BAF60C, SMARCA2/BRM/BAF190B, SMARCA4/BRG1/BAF190A, SMARCB1/BAF47, SMARCC1/BAF155, SMARCE1/BAF57, SMARCC2/BAF170, PHF10/BAF45A, ACTL6A/BAF53A genes. The npBAF complex is essential for the self-renewal/proliferative capacity of the multipotent neural stem cells.

Genes annotated directly (14):
- Actb (actin, beta): part of, NAS PMID:8804307
- Actl6a (actin-like 6A): part of, IDA PMID:17640523; IDA PMID:23785148; NAS PMID:8804307; IEA; 1 more
- Arid1a (AT-rich interaction domain 1A): part of, IDA PMID:17640523; NAS PMID:8804307
- Phf10 (PHD finger protein 10): part of, IDA PMID:17640523; NAS PMID:8804307; IEA
- Smarca2 (SWI/SNF related BAF chromatin remodeling complex subunit ATPase 2): part of, IDA PMID:17640523; IDA PMID:23785148; NAS PMID:8804307; IEA
- Smarca4 (SWI/SNF related, matrix associated, actin dependent regulator of chromatin, subfamily a, member 4): part of, IDA PMID:17640523; IDA PMID:23785148; NAS PMID:8804307; IEA; 1 more
- Smarcb1 (SWI/SNF related BAF chromatin remodeling complex subunit B1): part of, IDA PMID:17640523; NAS PMID:8804307; IBA
- Smarcc1 (SWI/SNF related BAF chromatin remodeling complex subunit C1): part of, IDA PMID:17640523; IDA PMID:23785148; NAS PMID:8804307; IBA; 1 more
- Smarcc2 (SWI/SNF related BAF chromatin remodeling complex subunit C2): part of, IDA PMID:17640523; IDA PMID:23785148; NAS PMID:8804307; IBA; 1 more
- Smarcd1 (SWI/SNF related BAF chromatin remodeling complex subunit D1): part of, IDA PMID:17640523; NAS PMID:8804307; IEA
- Smarcd2 (SWI/SNF related BAF chromatin remodeling complex subunit D2): part of, IEA
- Smarcd3 (SWI/SNF related BAF chromatin remodeling complex subunit D3): part of, IDA PMID:17640523; IDA PMID:23785148; NAS PMID:8804307; IEA; 1 more
- Smarce1 (SWI/SNF related BAF chromatin remodeling complex subunit E1): part of, IDA PMID:17640523; NAS PMID:8804307
- Ss18 (SS18, subunit of BAF chromatin remodeling complex): part of, IDA PMID:23785148

Identifier: GO:0071564
Parent terms: is a SWI/SNF superfamily-type complex
